# Rufinamide

Organism: Homo sapiens
Source: DSigDB
Evidence: PubChem bioassay activity

Targets (1):
- CBX1 (chromobox 1): Potency 0.006 uM
